Organism: Homo sapiens
Source: miEAA, NPInter mature

microRNAs (1):
hsa-miR-24-2-5p

microRNA set: ADCYAP1R1
